Organism: Homo sapiens
Source: DSigDB
Evidence: text mining of abstracts

Genes named with it (197):
- ABCA1 (ATP binding cassette subfamily A member 1): PMID 22676378, 20711222, 19841617, 21626648, 21628419, 20303946
- ACKR5: PMID 22464761, 23094762, 21228601, 21839859, 24466150, 22213773
- AFP: PMID 21365646, 21059290, 20473866, 21048850, 21189168, 24416385
- AHR: PMID 22909905, 22387805, 21461931, 22177959, 24656387, 21807577
- AKR1B1: PMID 22514600, 20961299, 20141418, 24204880, 20559430, 23146748
- ALB: PMID 23161170, 23092509, 24115498, 24854644, 19922530, 22201997
- ALDH1A1: PMID 22886539, 22681644, 23254580, 20559430, 22131125, 20054864
- ALDH1A2: PMID 24443252, 21397850, 20551924, 23961897, 19957374, 20843807
- ALDH1A3: PMID 23829703, 21671919, 23312594, 21532733, 20134361, 20709019
- ALDH1B1: PMID 20068222, 23495720, 20927131, 22131125, 20706982, 20054864
- APP: PMID 21145952, 22465180, 24466594, 23530929, 23530929, 23624141
- ARTN: PMID 20816761, 20816761, 19818206, 19818206, 22166416, 19422735
- ASRGL1: PMID 21763621, 22771034, 23438903, 21322960, 23237262, 20133701
- ATP1A3: PMID 23441061, 20534877, 22705300, 23974196, 21048921, 23776558
- ATP8A2: PMID 22676378, 20490639, 22621920, 21628419, 19800022, 24726878
- AURKB: PMID 22734072, 21859732, 22378655, 22791509, 22177959, 24592821
- BAG1: PMID 20374520, 20302734, 22465180, 23318218, 22651576, 20547984
- BCL2: PMID 22096078, 23598055, 23319320, 21691148, 21963974, 23605322
- BDNF-AS: PMID 20025061, 24115396, 24023416, 24023416, 20060088, 23551916
- BMP2: PMID 21763621, 21401418, 21401418, 24205156, 21042995, 22972661
- BMP4: PMID 21241191, 20706998, 20670406, 21826789, 20801009, 21298309
- BRIP1: PMID 23063977, 20159610, 20072156, 21176776, 24379003, 24038216
- CASP3: PMID 21478451, 23693014, 21515572, 22223331, 21079797, 22262177
- CASP8: PMID 23151904, 21633925, 21633925, 22659417, 22270391, 23280144
- CASP9: PMID 21481001, 21481001, 22659417, 21504781, 20568898, 21846186
- CBL: PMID 22099177, 23440512, 23485459, 23833249, 24656387, 21700709
- CD34: PMID 24014332, 23765726, 23135476, 24932908, 20427702, 23159076
- CD4: PMID 24182825, 22855716, 23401586, 22962636, 22676378, 21493801
- CD44: PMID 22640830, 22072421, 23098472, 23845608, 20536650, 20536650
- CD53: PMID 22266579, 22266579, 21142804, 21685470, 20510075, 23404856
- CD8A: PMID 22855716, 23662841, 22962636, 24052528, 21046555, 22472775
- CDCA7L: PMID 21471300, 21046555, 22585464, 23974196, 24349372, 19651460
- CDH2 (cadherin 2): PMID 22910408, 24680851, 23213414, 24465772, 19918205, 23906757
- CDKN2A: PMID 23474497, 23155234, 23155234, 21287504, 21287504, 24216507
- CDT1: PMID 20635168, 24561821, 23619123, 20686816, 20686816, 21818590
- CEACAM1: PMID 20817070, 24205156, 24977338, 21322960, 20576515, 20807599
- CFDP1: PMID 21192700, 22387431, 22677803, 20193704, 19647762, 22683533
- CKAP4: PMID 19907998, 21298309, 23527294, 22210746, 22029601, 21465477
- COX8C: PMID 24038081, 23063977, 24318876, 20142486, 21062916, 21612856
- CSF2: PMID 23833249, 21686130, 20598742, 24548459, 23322377, 24310731
- CSF3: PMID 21262770, 21262770, 20445990, 20190483, 22940758, 22940758
- CSH1: PMID 22573621, 23198682, 23553814, 23302037, 19914237, 23898968
- CSPG4: PMID 20843807, 20405022, 21728848, 22357747, 20489683, 22961837
- CTDSPL: PMID 21961285, 24639715, 22732146, 22324506, 23636811, 21228214
- CX3CR1: PMID 20400707, 20618690, 23529927, 23966557, 24324757, 20193025
- CYCS: PMID 21637893, 22270391, 23142153, 21871920, 22315330, 20144642
- CYGB: PMID 23643326, 22466160, 21529158, 24023268, 22075477, 22177959
- CYP26A1: PMID 22985482, 22985482, 23007396, 24361262, 21529158, 21529158
- CYP2B6 (cytochrome P450 family 2 subfamily B member 6): PMID 22666329, 20409737, 20147703, 22039172, 21084447, 22712632
- CYP2C8: PMID 24318876, 22701192, 22177959, 23484106, 21193583, 20147703
- DAND5: PMID 22910408, 20534877, 21705183, 21127062, 22337869, 21672091
- DDR2: PMID 20952403, 22309941, 20097747, 21492869, 20152184, 19887649
- DDX4: PMID 24639715, 19064262, 22324506, 22708801, 24438901, 23457636
- DIAPH3: PMID 22917491, 20427117, 23457636, 22998816, 23317920, 21058269
- EGF: PMID 22420222, 23791682, 19787411, 24610630, 22578230, 23164078
- EGFR: PMID 24284210, 19787411, 21705183, 23644172, 22532966, 23974111
- ENO1: PMID 23671444, 21313915, 22916501, 23710639, 23135476, 20740690
- EP300: PMID 20711222, 20164929, 20534877, 20534877, 23785470, 21938722
- EPHB2: PMID 24120377, 23441952, 22982089, 20844755, 21469110, 20525991
- ESR1: PMID 21842418, 21315285, 20696059, 22355136, 21705183, 21356353
- F3: PMID 23772228, 23265056, 22221178, 23589792, 21362253, 21458031
- F9: PMID 21228001, 20465485, 23291674, 23118506, 24496080, 24496080
- FABP5: PMID 23423514, 22010213, 21356353, 23327868, 23105114, 21843636
- FGF10 (fibroblast growth factor 10): PMID 20484817, 22521611, 22972661, 21492869, 23050982, 21427903
- FGF13: PMID 20077402, 23813764, 24610630, 24674590, 24674590, 21594951
- FN1: PMID 22910408, 21128864, 22489124, 23409160, 23219938, 24552295
- FOXA2: PMID 22607194, 24939938, 20603216, 21934132, 24833708, 21351873
- FOXP3: PMID 21558402, 23801989, 22629323, 22529297, 21253593, 24465383
- FUT4: PMID 24133516, 24798220, 22266579, 22120079, 21833538, 24830447
- GAP43 (growth associated protein 43): PMID 23562846, 21938722, 21938722, 23124249, 24198523, 23977164
- GCG: PMID 23756134, 23671804, 21684256, 23020846, 23020846, 20887097
- GCH1 (GTP cyclohydrolase 1): PMID 23975817, 20195526, 23551916, 21130143, 24954161, 23040108
- GFAP: PMID 22891073, 23288654, 23489885, 20740690, 20716331, 24319575
- GJA1: PMID 20673043, 20673043, 23076176, 23076176, 20801009, 24490503
- GLI2: PMID 22666329, 21747789, 23692091, 20921526, 19651460, 21586674
- HDAC2: PMID 20691163, 23471982, 23706636, 23706636, 21252119, 24821725
- HK1: PMID 21549779, 22148010, 22148010, 20090765, 20090765, 24352040
- HNF4A: PMID 24038081, 24318876, 24318876, 21115832, 21048850, 20660599
- HOXA4: PMID 22110697, 24902847, 21385575, 21385575, 23723417, 22541086
- HOXD11: PMID 23198682, 21991333, 20979027, 22291023, 22879880, 22879880
- HPD: PMID 23485353, 20507360, 23161170, 20645417, 24907016, 22948489
- HSD17B1: PMID 23135476, 20716331, 23578447, 22283189, 21362455, 21763841
- HSD17B6: PMID 23362116, 20141418, 21782811, 21150871, 20409737, 22227495
- ICAM1: PMID 23864846, 21725974, 20889969, 24391011, 21131358, 23300837
- IDE: PMID 22193544, 23379615, 24406248, 22341854, 21354561, 20067585
- IFIH1: PMID 24495389, 21206085, 23568258, 24412064, 20200558, 21224721
- IFNA1: PMID 21898392, 20382543, 21884171, 21176776, 21427174, 23014334
- IGFBP1: PMID 21788829, 23439296, 21212668, 21386768, 19932628, 23994437
- IL10 (interleukin 10): PMID 19883939, 23044435, 24465383, 24410928, 21711933, 21925467
- IL1B (interleukin 1 beta): PMID 19269151, 22220265, 22687474, 20566912, 20438866, 20601055
- IL2: PMID 22529297, 21839265, 22406747, 20941602, 24440757, 21057085
- IL27: PMID 21156823, 22623033, 23242600, 24743018, 23529856, 20870174
- IL2RA: PMID 21708033, 21711349, 21179414, 21918194, 22027263, 20206130
- IL3: PMID 24715458, 23742077, 21176354, 23533658, 21729555, 24391722
- IL4: PMID 20869773, 23885329, 23885329, 21419270, 22806070, 22585464
- IL6: PMID 22505807, 23044435, 21558402, 21829337, 22464761, 22464761
- INS: PMID 21685476, 23181351, 22084084, 21898392, 23791682, 20309582
- IRF1: PMID 22490698, 20661648, 23830798, 20137113, 20084480, 22384442
- IRF6: PMID 23178692, 23562609, 24053409, 22696440, 20601055, 22743374
- ISL1: PMID 22771034, 23763947, 24374159, 22293229, 24161168, 21385431
- ISYNA1: PMID 22190708, 20159962, 24369064, 22262692, 24076097, 24576537
- ITGAE: PMID 20068222, 21573179, 23801989, 20193025, 23235743, 22681667
- ITGB2: PMID 21738472, 24548459, 20673323, 23243270, 20200558, 25072246
- KDM5A: PMID 21414315, 21509899, 22658364, 22010213, 22010213, 23833249
- KIT: PMID 24161026, 23221369, 24331925, 22324506, 20427702, 24709904
- KLF4: PMID 20711222, 22283189, 21252119, 22337869, 20564199, 24326414
- KRT10 (keratin 10): PMID 19922530, 19922530, 19686061, 23415496, 22504942, 22504942
- KRT8: PMID 23445120, 21879259, 21879259, 22402911, 22402911, 24902847
- LBX1: PMID 22393026, 23531410, 22573621, 22190708, 22826214, 20830740
- LDHA: PMID 21502956, 21035307, 21685470, 21277352, 24451020, 20026175
- LIF: PMID 20624824, 23843516, 20705585, 24888826, 20601236, 20813103
- LRAT: PMID 22637576, 19700416, 24186946, 23349206, 24351038, 23155051
- MAPK3: PMID 23531410, 23863198, 21931768, 22982089, 22982089, 19798745
- MCL1: PMID 22917769, 23008787, 24636871, 23291674, 24217998, 24406248
- MMP2: PMID 23390366, 22693611, 22832075, 24527217, 21274875, 21274875
- MMP9: PMID 20534877, 23953690, 23953690, 24310731, 24310731, 20554902
- MNX1: PMID 21989909, 20336520, 21364553, 22293229, 22120079, 23011350
- MPO: PMID 19269151, 19573917, 22484541, 22560855, 25072246, 23044340
- MPV17: PMID 20077402, 23069989, 22675213, 22998816, 21385431, 22145677
- MSC: PMID 21763758, 20670406, 24319678, 20816761, 23541806, 24309293
- MTR: PMID 22769242, 21131950, 20206147, 21193421, 24557746, 24063549
- MXD3: PMID 21555266, 22908322, 21931768, 21152098, 20870174, 24576683
- MYC: PMID 23063977, 22020439, 23508548, 24490497, 24120377, 20723292
- MYCN: PMID 20144241, 23565812, 22906418, 22022577, 23373009, 21908575
- NACC1: PMID 22512032, 19495939, 21365646, 21059290, 24433507, 22996420
- NANOGP8: PMID 24129153, 22653585, 24954161, 19945209, 24078252, 22367590
- NDUFA2: PMID 21493801, 23773897, 23692091, 24922062, 20510075, 20565948
- NELFCD: PMID 21934068, 23181351, 23752611, 22056434, 23157585, 23773919
- NES: PMID 23671444, 21611753, 22567106, 21033426, 22917491, 22640830
- NEUROG3: PMID 20354914, 20354914, 22056147, 24375815, 21330336, 23562832
- NFKB2: PMID 22833419, 20534877, 20237236, 24060804, 23587180, 22683533
- NGF: PMID 23741633, 24772932, 24023416, 18620782, 20465485, 23551916
- NPM1: PMID 23444226, 20505363, 20505363, 21461300, 20506166, 21076177
- NR3C1: PMID 24346134, 21906262, 24029070, 24198517, 21343255, 21715325
- NSG1: PMID 22087283, 23349206, 21486496, 21438066, 23022267, 20428830
- OPTN: PMID 21685476, 23630397, 21637893, 21690307, 22569319, 21782811
- OSBPL1A: PMID 24137942, 24437219, 21751984, 20204541, 23499202, 21253424
- PALS2: PMID 21673049, 20552429, 22806070, 24405829, 21678401, 21295138
- PARP2: PMID 23102699, 24406248, 21633925, 22659417, 20416164, 20405005
- PAX2: PMID 22185339, 20705585, 20171952, 23593353, 21209840, 22209845
- PAX3: PMID 22457346, 24331925, 22982089, 21735106, 19757389, 20507312
- PCNA: PMID 22949521, 20620545, 23812403, 23292364, 20940140, 24874724
- PDSS1: PMID 22355122, 22169676, 22588303, 25001275, 21539831, 20850526
- PDX1: PMID 23207146, 19910415, 21115832, 23756134, 22056147, 21652712
- PGAP1 (post-GPI attachment to proteins inositol deacylase 1): PMID 22464761, 21528155, 21557943, 23773897, 23874626, 23554907
- PGD: PMID 23029557, 22676378, 19887649, 22535896, 21652712, 24265455
- PGP: PMID 21952554, 22180426, 23050982, 23867358, 24359944, 21729599
- PITX2: PMID 22836912, 22942074, 20952403, 20164929, 22125274, 20960542
- PLAT: PMID 21235583, 21146216, 21173077, 19910455, 24590422, 22327096
- PLG: PMID 21206504, 22649107, 22649107, 22649107, 21310922, 21310922
- PML: PMID 21927800, 24596215, 23300507, 21738538, 22220261, 24975084
- POLD4: PMID 23752611, 23441952, 23580485, 19882109, 20460768, 21252119
- POLR2D: PMID 22637576, 21594951, 21711327, 23105095, 22878527, 22878527
- POMC: PMID 24346134, 20659790, 21594970, 21254369, 23014973, 22405964
- PPARG: PMID 20081187, 24038081, 24959884, 22473693, 20220550, 23159076
- PRAM1: PMID 21393443, 23300507, 24782508, 22734072, 22906630, 24498972
- PRDX2: PMID 20348023, 23237262, 20926176, 21187285, 21187285, 22934335
- PRRT2: PMID 23727579, 20224971, 22309941, 23593353, 21586674, 23435353
- PTBP2: PMID 24167718, 23270606, 23528537, 24398626, 21559472, 24324457
- PTN: PMID 24315941, 20974122, 21338350, 24583076, 24167718, 20164929
- RARA: PMID 24569880, 22352986, 21738538, 22270475, 23613978, 22220261
- RBP5: PMID 22553627, 20843807, 22321506, 23977218, 22658364, 20571827
- RDH10: PMID 21782811, 23833249, 21360789, 24045938, 24045938, 23267101
- REG1A: PMID 21978758, 23613978, 24816818, 22410673, 23541638, 22415841
- RHO: PMID 20442078, 21426899, 20961299, 24680851, 20522805, 23345238
- RHOD: PMID 23213414, 20506167, 23151904, 21152046, 21477161, 23228703
- RNASEH2A: PMID 23460729, 21252119, 24317440, 24317440, 22815530, 22815530
- ROCK1: PMID 20230754, 21987473, 21829337, 23224710, 20386594, 19884340
- ROS1: PMID 22489124, 23562853, 24285836, 22428124, 22989704, 22884502
- RUNX2: PMID 21090990, 20134361, 24205156, 23014973, 21612856, 21612856
- SLC22A3: PMID 20052672, 20727175, 21610024, 22906706, 24129153, 23093464
- SLC25A20: PMID 23472160, 20381485, 23555298, 21878117, 21241670, 20138179
- SLC5A5: PMID 23541638, 23541638, 21315285, 21315285, 21225541, 21225541
- SMAD2: PMID 21555266, 21931768, 20507358, 20709030, 24576683, 21274875
- SOD1: PMID 21049972, 22355136, 19965660, 22830016, 20376700, 24157268
- SOX2 (SRY-box transcription factor 2): PMID 20507355, 22797059, 20876214, 22640830, 23489885, 20427117
- SOX9: PMID 20056916, 19322650, 22582735, 24405829, 21321311, 22396202
- SST: PMID 20616508, 22532966, 21559472, 23737437, 20405005, 20398728
- STAT3: PMID 22116806, 20944006, 23285066, 23967334, 23588859, 20144642
- STRA6: PMID 22637576, 19700416, 23105095, 21492869, 22878527, 23839944
- STRA8: PMID 23997904, 23697400, 23508548, 25102060, 20826729, 22732146
- STXBP1: PMID 23671444, 21611753, 23741633, 22916501, 23562846, 22154861
- TACR2 (tachykinin receptor 2): PMID 21993582, 19580869, 23239029, 23239029, 19910415, 20084476
- TBX1: PMID 21173260, 21652653, 20054531, 21205785, 21308851, 21159819
- TCOF1 (treacle ribosome biogenesis factor 1): PMID 20670406, 21364010, 21790308, 21790308, 24531422, 24619838
- TGM2: PMID 21804210, 21146490, 20112286, 22252490, 21410762, 24130925
- THY1: PMID 24639722, 22788718, 22403877, 23567847, 22284617, 21421495
- TNF: PMID 23531410, 19269151, 24956841, 21686130, 24666655, 20736048
- TP53: PMID 22410253, 23508548, 23588680, 23589106, 23693014, 24399651
- TRA: PMID 24005719, 20123735, 22544395, 20665223, 20110732, 24433507
- TRAPPC9: PMID 21138976, 22964004, 21257613, 20225234, 23952237, 23952237
- TSC1: PMID 23474497, 23675444, 24588767, 24591564, 24699546, 23699600
- TUBE1: PMID 24115396, 20665223, 22998816, 24900225, 20735826, 21439680
- VDR: PMID 23197867, 24904835, 22355136, 22789609, 20354914, 20237236
- VEGFA: PMID 23590952, 20522805, 19761519, 23267795, 22621815, 21554977
- VIM: PMID 22910408, 20153102, 24223992, 19937743, 23571271, 23220046
- WT1: PMID 20185795, 20450766, 20171952, 23593353, 23816818, 21343363

Compound: Retinoic acid
